# Alveolar soft part sarcoma

Organism: Homo sapiens
Source: Enrichr library Jensen DISEASES
Set type: genes associated with a disease
Resource: http://diseases.jensenlab.org/

Genes (11):
PSMA4, CLEC18C, TMED6, CLEC18A, MITF, TFEB, PRCC, TFE3, COG8, ASPSCR1, MYOG
